# UBC4

Organism: Saccharomyces cerevisiae
Source: YeastEnrichr library PPI Hubs BioGRID 2018
Set type: interaction partners of the named gene

Genes (59):
- ANAPC11
- APC11 (anaphase promoting complex subunit 11)
- BFR1 (Bfr1p)
- CDH1 (Cdh1p)
- DHH1 (DExD/H-box ATP-dependent RNA helicase DHH1)
- DMA1 (ubiquitin-conjugating protein DMA1)
- DMA2 (ubiquitin-conjugating protein DMA2)
- EGD1 (Egd1p)
- EGD2 (Egd2p)
- FZR1
- HEK2 (Hek2p)
- HEL1 (E3 ubiquitin-protein ligase HEL1)
- HEL2 (E3 ubiquitin-protein ligase HEL2)
- HHT1 (histone H3)
- HHT2 (histone H3)
- HRD1 (E3 ubiquitin-protein ligase HRD1)
- HRT1 (SCF ubiquitin ligase complex subunit HRT1)
- HUL5 (ubiquitin-ubiquitin ligase HUL5)
- KAR9 (Kar9p)
- MOT2 (CCR4-NOT core ubiquitin-protein ligase subunit MOT2)
- NAB2 (mRNA-binding protein NAB2)
- PEP5 (tethering complex subunit PEP5)
- PEX10 (ubiquitin-protein ligase peroxin 10)
- PEX12 (ubiquitin-protein ligase peroxin 12)
- PEX2 (ubiquitin-protein ligase peroxin 2)
- PEX5 (Pex5p)
- PIB1 (phosphatidylinositol-3-phosphate-binding ubiquitin-protein ligase)
- PRE1 (proteasome core particle subunit beta 4)
- PRE2 (proteasome core particle subunit beta 5)
- PUF3 (mRNA-binding protein PUF3)
- QCR7 (ubiquinol--cytochrome-c reductase subunit 7)
- RAD53 (serine/threonine/tyrosine protein kinase RAD53)
- RPN1 (proteasome regulatory particle base subunit RPN1)
- RPN10 (proteasome regulatory particle base subunit RPN10)
- RPN11 (proteasome regulatory particle lid subunit RPN11)
- RPS5 (40S ribosomal protein uS7 RPS5)
- RRS1 (ribosome biogenesis protein RRS1)
- RSP5 (NEDD4 family E3 ubiquitin-protein ligase)
- SBP1 (Sbp1p)
- SLX5 (SUMO-targeted ubiquitin ligase complex subunit SLX5)
- SLX8 (SUMO-targeted ubiquitin ligase complex subunit SLX8)
- SNT2 (DNA-binding E3 ubiquitin-protein ligase SNT2)
- SPC25 (kinetochore-associated Ndc80 complex subunit SPC25)
- SRO9 (Sro9p)
- SSB2 (Hsp70 family ATPase SSB2)
- SSL1 (TFIIH/NER complex subunit SSL1)
- TFB3 (TFIIH/NER complex subunit TFB3)
- TRIM21
- TUL1 (ubiquitin-protein ligase TUL1)
- UBA1 (E1 ubiquitin-activating protein UBA1)
- UBC4 (E2 ubiquitin-conjugating protein UBC4)
- UBC5 (E2 ubiquitin-conjugating protein UBC5)
- UBI4 (ubiquitin)
- UBP2 (ubiquitin-specific protease UBP2)
- UFD2 (ubiquitin-ubiquitin ligase UFD2)
- UFD4 (putative ubiquitin-protein ligase UFD4)
- ULS1 (translocase ULS1)
- VAM6 (Vam6p)
- WHI3 (mRNA-binding protein WHI3)
